Organism: Danio rerio
Source: Alliance of Genome Resources disease annotations
Evidence codes: IEA electronic annotation

Associated genes (1):
- ier3ip1 (immediate early response 3 interacting protein 1): implicated via orthology, IEA based on IER3IP1 (Hsa)

Disease: microcephaly, epilepsy, and diabetes syndrome 1
A microcephaly, epilepsy, and diabetes syndrome that has material basis in homozygous or compound heterozygous mutation in the IER3IP1 gene on chromosome 18q21.
Identifier: DOID:0070830
Synonyms: IER3IP1-RELATED CONDITION; MEDS1
Parent terms: is a microcephaly, epilepsy, and diabetes syndrome
